Organism: Schizosaccharomyces pombe
Source: Gene Ontology annotations
Aspect: cellular component
Evidence codes: IBA biological aspect of ancestor

Genes annotated directly (2):
- hob1 (BAR adaptor protein Hob1): part of, IBA
- hob3 (BAR adaptor protein Hob3): part of, IBA

GO term: Rvs161p-Rvs167p complex
A protein complex that is involved in endocytosis in the yeast S. cerevisiae.
Identifier: GO:1990528
Parent terms: is a protein-containing complex
